# mesonephros development

Organism: Xenopus tropicalis
Source: Gene Ontology annotations
Aspect: biological process
Evidence codes: IEA electronic annotation

The process whose specific outcome is the progression of the mesonephros over time, from its formation to the mature structure. In mammals, the mesonephros is the second of the three embryonic kidneys to be established and exists only transiently. In lower vertebrates such as fish and amphibia, the mesonephros will form the mature kidney.

Genes annotated directly (1):
- bmp7 (bone morphogenetic protein 7, gene 1): acts upstream of or within, IEA

Further genes annotated to more specific terms (2):
kif26b tcf21

Identifier: GO:0001823
Synonyms: Wolffian body development
Parent terms: is a kidney development
Child terms with annotated genes: mesonephric epithelium development (2)
